Organism: Candidozyma auris
Source: Gene Ontology annotations
Aspect: molecular function
Evidence codes: IEA electronic annotation

Genes annotated directly: enables, IEA (9):
B9J08_000017, B9J08_000857, B9J08_001868, CJI97_000024, CJI97_000875, CJI97_001054, CJI97_002529, CJI97_004894, CJI97_005505

GO term: protein tyrosine/serine/threonine phosphatase activity
Catalysis of the reactions: protein serine + H2O = protein serine + phosphate; protein threonine phosphate + H2O = protein threonine + phosphate; and protein tyrosine phosphate + H2O = protein tyrosine + phosphate.
Identifier: GO:0008138
Parent terms: is a phosphoprotein phosphatase activity
